BHLHE40 (basic helix-loop-helix family member e40)
Homo sapiens, ChEA3 tissue library, ovary

Content: genes co-expressed with the factor in samples of this tissue

Co-expressed genes (300):
ZFP36L1, CXCL2, NR4A2, NFKBIA, RP11-104D3.2, RP11-30K9.7, PMAIP1, FTLP5, CXCL3, GAPDHP51, CXCL1, TRIB1, DNAJB1, RPS15AP25, VDAC2P2, KLF10, H3P6, CXCL8, HSPD1P8, S100A11, TNFAIP3, RP11-429H5.1, AC068137.13, ATP5F1BP1, RPLP0P11,
OVOL1, ATF3, RPL31P11, FTLP2, ACTBP11, RP11-329A14.2, RP4-781L3.1, NFIL3, DNAJB1P1, H3-5, RP11-481K9.4, CYSTM1, B4GALT1, RP11-215P8.1, CTC-512J14.7, BTG2, RP11-759L5.2, RPSAP31, AC104076.2, RPL21P6, COXFA4L2, ELF3, SERPINB3, NPM1P49, NOCT,
DUSP2, MTCO2P2, CSF2, AC114755.4, RPL15P1, RPL21P12, RP11-388B24.4, CTD-2287O16.1, CTA-242H14.1, TNF, RPLP1P11, RP11-762I7.5, RPSAP28, ADM, RP11-270L13.1, USP2, IER3, FTLP15, NUTF2P7, HSPE1P7, RP3-406A7.1, RP11-313E4.1, GEM, S100A2, ACTBP2,
RPL17P51, EEF1A1P7, FKBP2, CLCF1, RPL36P16, IQCK, UBE2NL, ZC3H12A, RPS3AP50, TECRP2, PIGT, ACTG1P21, SERPINB4, SPCS2P4, CLDND1, DNALI1, RPL7P5, RP11-307I14.2, CCL20, KRT17, RP11-458F8.3, ICAM1, RP11-646I19.1, DCP1A, RPL18AP8,
RP11-14K2.1, CFL1P4, MIDEAS, BIRC3, GAPDHP65, RP11-16E23.4, DGUOK, CCL2, CDK2AP2, IL31, CDR2L, RP11-51L5.2, RP11-361A23.3, HSPA6, RPL31P41, MAP3K8, IL1RN, H3P41, RPL7AP38, ZFAND2A, DNAJA4, RP11-70F11.2, DEDD, PLP2, EEF1A1P17,
ATP5PBP7, RP11-958J22.2, DNAJA1P3, RP11-672L10.5, IGKV3-15, RPL35AP19, RP11-407P2.1, MRPL18, RPL7P4, RP11-229M1.2, DAD1, GLOD5, ALAS1, AC093166.1, LIF, SRP14, RP11-1035H13.3, ZFP36, BTF3P7, OCIAD2, RNASEK, AC004057.1, DPAGT1, EFNA1, NBDY,
RPL21P104, RPL35AP33, HPRT1P2, RP11-544M22.13, HSPE1, MYADM, UBA52P3, COX6A1, RP11-40H20.5, PDHA1, RP11-851M3.1, MAK, GAPDHP63, DNAJA1, KLF4, RNF19BPY, KCNK1, CRIP1, RP11-397A15.4, RP11-804H8.5, TRIM16, RPL18P13, RPP21, RPL21P13, RP11-289K10.1,
S100A10, RP11-255I10.1, CHCHD5, MTND1P22, BCL10, SELENOK, EPS15L1, MYL6P2, RPL7P27, PPP1R15A, SH3BGRL3, IRF9, RPS16P9, TMEM265, UQCR10, TM4SF1, IGKV1D-13, MTCYBP18, CDC42P6, LAPTM4A, DAZAP2, CD55, RP11-254A17.1, UBE2D3P2, CCT5P2,
HMGN2P40, R3HDM2P2, SLC2A1, ZNF165, RP11-447H19.1, AC108039.1, B3GNT7, DEPP1, FXYD6P1, RP11-333A23.1, SPMIP6, UCP2, RPL4P3, AC104651.2, ZBTB43, FTH1P5, RPSAP11, RPL30P12, RP11-115A15.2, MT-ND1, ARAF, MTND2P16, OST4, EIF5P1, RP11-159H3.1,
SAT1, SRPRA, ELOBP1, IFITM3, TECR, CSTB, AC093107.7, TMPRSS4, TENT5A, MTATP6P1, AC007389.2, CCNA1, CALB1, ALDOA, RND3, TMEM11, PPIAP28, AC139143.2, MXD1, EIF1B, PLAUR, CTC-260F20.3, RP11-343B5.1, ATP5MGP3, HNRNPH1P3,
RPL21P136, RAP2B, IL32, ATP6V1G1, VCF2, HSP90AB6P, IFNB1, SLCO3A1, COX6A1P3, ING1, RP11-109P14.8, SOX4, SEPTIN7P1, APOO, RP11-288E14.2, TZMP1, SEC22B, MICOS10, GNAI2P1, RPL3P11, S100A5, ASS1P11, ACTBP1, HMGN2P4, CLDN6,
KLF5, AC004692.5, VDAC3P1, GNG5, RP11-201K10.3, RP11-28P17.3, RP5-1068B5.1, SLC25A5P4, DPP3P1, LYPD3, CD83, SPCS2P1, TRMT112P6, RPS26P2, BLOC1S5-TXNDC5, MAPK1IP1L, RP11-467I20.3, SDHDP2, RP11-69M1.3, AC012065.5, RP11-395L14.17, CTB-85P21.1, RP11-307L3.2, ARL14, RP11-134K1.2
